Set: Trifluoperazine
Species: Homo sapiens
Database: Enrichr library IDG Drug Targets 2022
Set type: protein targets of a drug or compound
Resource: https://drugcentral.org/

Genes (31):
- ABCB1 (ATP binding cassette subfamily B member 1)
- ADRA1A (adrenoceptor alpha 1A)
- ADRA1B (adrenoceptor alpha 1B)
- ADRA1D (adrenoceptor alpha 1D)
- ADRA2A (adrenoceptor alpha 2A)
- ADRA2B (adrenoceptor alpha 2B)
- ADRA2C (adrenoceptor alpha 2C)
- CALM1 (calmodulin 1)
- CALM2 (calmodulin 2)
- CALM3 (calmodulin 3)
- CHRM3 (cholinergic receptor muscarinic 3)
- DRD2 (dopamine receptor D2)
- DRD3 (dopamine receptor D3)
- DRD4 (dopamine receptor D4)
- EBP (EBP cholestenol delta-isomerase)
- EBPL (EBP like)
- GUSB (glucuronidase beta)
- HRH1 (histamine receptor H1)
- HTR1A (5-hydroxytryptamine receptor 1A)
- HTR2A (5-hydroxytryptamine receptor 2A)
- HTR2B (5-hydroxytryptamine receptor 2B)
- HTR2C (5-hydroxytryptamine receptor 2C)
- HTR6 (5-hydroxytryptamine receptor 6)
- HTR7 (5-hydroxytryptamine receptor 7)
- KCNH2 (potassium voltage-gated channel subfamily H member 2)
- PRKDC (protein kinase, DNA-activated, catalytic subunit)
- SCN1A (sodium voltage-gated channel alpha subunit 1)
- SCN2A (sodium voltage-gated channel alpha subunit 2)
- SCN3A (sodium voltage-gated channel alpha subunit 3)
- SIGMAR1 (sigma receptor chaperone 1)
- TPR (translocated promoter region, nuclear basket protein)
